Organism: Homo sapiens
Source: GenCC gene-disease validity submissions

Genes (1):
- FAM111A (FAM111 trypsin like peptidase A): definitive (autosomal dominant, ClinGen) PMID:23684011 PMID:23996431

Disease: FAM111A-related skeletal dysplasia
Identifier: MONDO:1060172
